Organism: Homo sapiens
Source: Harmonizome dataset GeneRIF Biological Term Annotations
Set type: biological term
Association: gene-biological term associations from literature-supported statements describing functions of genes
Measurement: association by literature curation

Genes (102):
TGFB1, CLU, LCN2, PIK3CB, CD34, TNFSF14, CSF3, ITGA2B, CD40, PDIA3, APOH, AXL, EFNB2, PF4, MERTK, ADAMTS13, PON1, IL6, PKD2, SELPLG, LEP, ITGB1, PRKCD, PECAM1, PLA2G4A,
TFPI, GP1BA, PRKAA2, KISS1, RAC1, CRP, HMGB1, CXCR4, F3, RHOG, ANGPT2, SERPINE1, CXCL8, GAS6, F12, CYP2C19, NOS3, F8, MIR34A, PIK3CA, FN1, THBS1, CD36, OSM, TIMP1,
CEL, F5, CCL5, ENTPD1, HRG, LTB4R, MIR200C, F11, IL17F, CD151, P2RY1, EPCAM, MMP9, IL17A, P2RY12, VEGFA, ABCC4, LGALS1, MTHFR, TYRO3, PLAT, ITGB3, SELP, SERPINC1, PLAU,
HGF, FGF2, LEPR, LGALS3, GP6, C3, EPHA2, ELANE, APP, HIF1A, LRP1, EGR1, DNM1L, BMP6P1, VTN, ANXA5, MYH9, SVIL, ITGA2, CTSG, F10, PDE3A, F2, VWF, GJA4,
PROK1, CCL22

Set: thrombus
